Disease: Meningiomas, Multiple
Species: Homo sapiens
Database: DisGeNET, curated associations
UMLS: C0205834
Class: Neoplastic Process

Associated genes (12):
- NF2 (NF2, moesin-ezrin-radixin like (MERLIN) tumor suppressor): score 0.32; CTD; 1 papers
- AKT1 (AKT serine/threonine kinase 1): score 0.30; CTD; 1 papers
- ALAD (aminolevulinate dehydratase): score 0.30; CTD; 1 papers
- CST3 (cystatin C): score 0.30; CTD; 1 papers
- CSTB (cystatin B): score 0.30; CTD; 1 papers
- CTSL (cathepsin L): score 0.30; CTD; 1 papers
- HES1 (hes family bHLH transcription factor 1): score 0.30; CTD; 1 papers
- PGR (progesterone receptor): score 0.30; CTD; 3 papers
- PTEN (phosphatase and tensin homolog): score 0.30; CTD; 1 papers
- SMO (smoothened, frizzled class receptor): score 0.30; CTD; 1 papers
- MLLT10 (MLLT10 histone lysine methyltransferase DOT1L cofactor): score 0.30; CTD; 1 papers
- BAP1 (BRCA1 associated deubiquitinase 1): score 0.30; CTD; 1 papers
